Organism: Homo sapiens
Source: Gene Ontology annotations
Aspect: biological process
Evidence codes: IEA electronic annotation

Genes annotated directly (1):
- PRKD1 (protein kinase D1): involved in, IEA

GO term: regulation of skeletal muscle contraction by modulation of calcium ion sensitivity of myofibril
Any process that modulates the frequency, rate or extent of skeletal muscle contraction by changing calcium ion binding affinity of the myofibril.
Identifier: GO:0014723
Synonyms: regulation of calcium ion sensitivity of myofibril involved in skeletal muscle contraction
Parent terms: is a regulation of skeletal muscle contraction by calcium ion signaling
